GO term: molybdopterin-synthase adenylyltransferase activity
Species: Dictyostelium discoideum
Database: Gene Ontology annotations
Description: Catalysis of the reaction: ATP [molybdopterin-synthase sulfur-carrier protein]-Gly-Gly = diphosphate [molybdopterin-synthase sulfur-carrier protein]-Gly-Gly-AMP.
Identifier: GO:0061605
Parent terms: is a adenylyltransferase activity
Aspect: molecular function
Evidence codes: IEA electronic annotation

Genes annotated directly (1):
- mocs3 (molybdenum cofactor synthesis 3): enables, IEA
